Organism: Homo sapiens
Source: Harmonizome dataset Pathway Commons Protein-Protein Interactions
Set type: interacting protein
Association: protein-protein associations from low-throughput or high-throughput protein-protein interaction data
Measurement: association by data aggregation

Genes (1):
TRIP13

Gene set: SIGLEC5
sialic acid binding Ig-like lectin 5. This gene encodes a member of the sialic acid-binding immunoglobulin-like lectin (Siglec) family. These cell surface lectins are characterized by structural motifs in the immunoglobulin (Ig)-like domains and sialic acid recognition sites in the first Ig V set domain. The encoded protein is a member of the CD33-related subset of Siglecs and inhibits the activation of several cell types including monocytes, macrophages and neutrophils. Binding of group B Streptococcus (GBS) to the encoded protein plays a role in GBS immune evasion. [provided by RefSeq, Feb 2012] (NCBI Entrez Gene Database, 8778)
Link: http://www.ncbi.nlm.nih.gov/gene/8778
